# Lung v1-L1-Goblet

Organism: Homo sapiens
Source: Enrichr library Azimuth 2023
Set type: marker genes of a cell type
Resource: https://azimuth.hubmapconsortium.org/

Genes (9):
PSCA WFDC2 AGR2 GABRP CLIC1 FAM3D CXCL17 COX5A TXN
